# Myopathic Ehlers-Danlos syndrome ORPHA:536516

Organism: Homo sapiens
Source: Enrichr library Orphanet Augmented 2021
Set type: genes associated with a disease
Resource: http://www.orphadata.org/

Genes (101):
- APBB2 (amyloid beta precursor protein binding family B member 2)
- TEAD1 (TEA domain transcription factor 1)
- PARD3B (par-3 family cell polarity regulator beta)
- ARHGAP29 (Rho GTPase activating protein 29)
- EHD2 (EH domain containing 2)
- COL12A1 (collagen type XII alpha 1 chain)
- MYO1B (myosin IB)
- ARSJ (arylsulfatase family member J)
- SRPX2 (sushi repeat containing protein X-linked 2)
- FBN1 (fibrillin 1)
- CCN1 (cellular communication network factor 1)
- SYDE1 (synapse defective Rho GTPase activating protein 1)
- YAP1 (Yes1 associated transcriptional regulator)
- TPM1 (tropomyosin 1)
- ADCY6 (adenylate cyclase 6)
- LURAP1L (leucine rich adaptor protein 1 like)
- COL16A1 (collagen type XVI alpha 1 chain)
- PTPRK (protein tyrosine phosphatase receptor type K)
- PPIC (peptidylprolyl isomerase C)
- NCKAP1 (NCK associated protein 1)
- CCN2 (cellular communication network factor 2)
- LAMB1 (laminin subunit beta 1)
- TPBG (trophoblast glycoprotein)
- RND3 (Rho family GTPase 3)
- GNG12 (G protein subunit gamma 12)
- PLOD2 (procollagen-lysine,2-oxoglutarate 5-dioxygenase 2)
- TANC1 (tetratricopeptide repeat, ankyrin repeat and coiled-coil containing 1)
- EDNRA (endothelin receptor type A)
- KIAA1217 (KIAA1217)
- ANTXR1 (ANTXR cell adhesion molecule 1)
- STARD13 (StAR related lipid transfer domain containing 13)
- COL5A2 (collagen type V alpha 2 chain)
- KIRREL1 (kirre like nephrin family adhesion molecule 1)
- NUAK1 (NUAK family kinase 1)
- SERTAD4 (SERTA domain containing 4)
- GPC1 (glypican 1)
- GPX8 (glutathione peroxidase 8 (putative))
- SH3D19 (SH3 domain containing 19)
- WWTR1 (WW domain containing transcription regulator 1)
- COL3A1 (collagen type III alpha 1 chain)
- COL1A1 (collagen type I alpha 1 chain)
- KITLG (KIT ligand)
- PLS3 (plastin 3)
- PARVA (parvin alpha)
- CAP2 (cyclase associated actin cytoskeleton regulatory protein 2)
- FKBP10 (FKBP prolyl isomerase 10)
- FKBP9 (FKBP prolyl isomerase 9)
- PTPN14 (protein tyrosine phosphatase non-receptor type 14)
- PRICKLE2 (prickle planar cell polarity protein 2)
- DOCK1 (dedicator of cytokinesis 1)
- COL4A2 (collagen type IV alpha 2 chain)
- PXDN (peroxidasin)
- PALLD (palladin, cytoskeletal associated protein)
- NTN4 (netrin 4)
- OSMR (oncostatin M receptor)
- VEGFC (vascular endothelial growth factor C)
- COL4A1 (collagen type IV alpha 1 chain)
- CAV1 (caveolin 1)
- GLI3 (GLI family zinc finger 3)
- FAM114A1 (family with sequence similarity 114 member A1)
- LIFR (LIF receptor subunit alpha)
- S100A16 (S100 calcium binding protein A16)
- ENAH (ENAH actin regulator)
- HSPB8 (heat shock protein family B (small) member 8)
- EGFR (epidermal growth factor receptor)
- FN1 (fibronectin 1)
- PTPN21 (protein tyrosine phosphatase non-receptor type 21)
- CHST3 (carbohydrate sulfotransferase 3)
- LRIG3 (leucine rich repeats and immunoglobulin like domains 3)
- TMEM47 (transmembrane protein 47)
- RHBDF1 (rhomboid 5 homolog 1)
- MID1 (midline 1)
- EFEMP1 (EGF-like fibulin extracellular matrix protein 1)
- FERMT2 (FERM domain containing kindlin 2)
- AHNAK2 (AHNAK nucleoprotein 2)
- CALD1 (caldesmon 1)
- UACA (uveal autoantigen with coiled-coil domains and ankyrin repeats)
- CRIM1 (cysteine rich transmembrane BMP regulator 1)
- NR2F2 (nuclear receptor subfamily 2 group F member 2)
- CAVIN1 (caveolae associated protein 1)
- AMOTL2 (angiomotin like 2)
- SNX7 (sorting nexin 7)
- DDAH1 (dimethylarginine dimethylaminohydrolase 1)
- FRMD6 (FERM domain containing 6)
- LOX (lysyl oxidase)
- FSTL1 (follistatin like 1)
- THSD4 (thrombospondin type 1 domain containing 4)
- COL5A1 (collagen type V alpha 1 chain)
- RAI14 (retinoic acid induced 14)
- FAT1 (FAT atypical cadherin 1)
- SCARA3 (scavenger receptor class A member 3)
- TJP1 (tight junction protein 1)
- HTRA1 (HtrA serine peptidase 1)
- PHLDB1 (pleckstrin homology like domain family B member 1)
- SNAI2 (snail family transcriptional repressor 2)
- DAB2IP (DAB2 interacting protein)
- MPDZ (multiple PDZ domain crumbs cell polarity complex component)
- LAMC1 (laminin subunit gamma 1)
- FAT4 (FAT atypical cadherin 4)
- LAMB2 (laminin subunit beta 2)
- RBFOX2 (RNA binding fox-1 homolog 2)
